TBC1D10A (Homo sapiens): relations recorded in MSigDB transcription factor motif sets

TBC1D10A has its expression controlled by EGR1; EGR2; EGR3; EGR4; ESR1; KLF12; MAZ; SP1; TCF3; TEAD1.